Organism: Mus musculus
Source: Mouse Genome Informatics, Mammalian Phenotype annotations of single-gene genotypes

Genes whose perturbation gives this phenotype (1):
- Mir501 (microRNA 501): Mir501<tm1Rchen>/Y PMID:35984881

Phenotype: decreased paired-pulse inhibition
reduction in the suppressive response of central synapses when activated twice in rapid succession
Identifier: MP:0014256
Synonyms: decreased paired pulse depression; decreased PPD; reduced PPI
Parent terms: is a abnormal paired-pulse inhibition
